purine nucleobase metabolic process
Escherichia coli K-12, Gene Ontology annotations

The chemical reactions and pathways involving purine nucleobases, one of the two classes of nitrogen-containing ring compounds found in DNA and RNA, which include adenine and guanine.

Identifier: GO:0006144
Synonyms: purine base metabolic process; purine base metabolism
Parent terms: is a nucleobase metabolic process; is a purine-containing compound metabolic process
Child terms with annotated genes: purine nucleobase catabolic process (8); purine nucleobase biosynthetic process (6); adenine metabolic process (4); guanine metabolic process (2); hypoxanthine metabolic process (5)
Aspect: biological process
Evidence codes: IBA biological aspect of ancestor; IEA electronic annotation

Genes annotated directly (3):
- hiuH (hydroxyisourate hydrolase/transthyretin-related protein): involved in, IEA; IBA
- purK (5-(carboxyamino)imidazole ribonucleotide synthase): involved in, IBA
- rihC (ribonucleoside hydrolase RihC): involved in, IEA

Further genes annotated to more specific terms (15):
xdhB, add, guaD, allB, apt, purM, purF, xdhA, adeD, purD, xdhC, hpt, adk, allA, allE
